positive regulation of protein serine/threonine kinase activity (GO:0071902)
Homo sapiens, miEAA, GO Annotations indirect mature

microRNAs (922):
hsa-miR-128-3p, hsa-miR-4446-3p, hsa-miR-6752-5p, hsa-miR-24-3p, hsa-miR-1321, hsa-miR-4739, hsa-miR-4743-3p, hsa-miR-646, hsa-miR-890, hsa-miR-6505-5p, hsa-miR-6778-3p, hsa-miR-548ap-5p, hsa-miR-1236-3p, hsa-miR-448, hsa-miR-6856-5p, hsa-miR-4697-5p, hsa-miR-30c-5p, hsa-miR-6785-5p, hsa-miR-1245b-5p, hsa-miR-4520-3p, hsa-miR-6842-5p, hsa-miR-4445-5p, hsa-miR-200c-3p, hsa-miR-6865-3p, hsa-miR-15b-5p,
hsa-miR-7156-5p, hsa-miR-6838-5p, hsa-miR-6727-3p, hsa-miR-6507-5p, hsa-miR-5580-3p, hsa-miR-451a, hsa-miR-4530, hsa-miR-6780b-5p, hsa-miR-206, hsa-miR-3170, hsa-miR-519b-5p, hsa-miR-378a-3p, hsa-miR-7851-3p, hsa-miR-548an, hsa-miR-6893-3p, hsa-miR-6780a-5p, hsa-miR-5585-5p, hsa-miR-329-3p, hsa-miR-553, hsa-miR-188-5p, hsa-miR-6769b-5p, hsa-miR-197-3p, hsa-miR-1910-3p, hsa-miR-3688-3p, hsa-miR-25-3p,
hsa-miR-548e-3p, hsa-miR-409-3p, hsa-miR-8054, hsa-miR-455-3p, hsa-miR-548am-5p, hsa-miR-3151-5p, hsa-miR-302b-5p, hsa-miR-498-5p, hsa-miR-19b-3p, hsa-miR-126-3p, hsa-miR-7854-3p, hsa-miR-6511a-3p, hsa-miR-432-3p, hsa-miR-9500, hsa-miR-1249-5p, hsa-miR-6766-3p, hsa-miR-4775, hsa-miR-548ay-5p, hsa-miR-1290, hsa-miR-509-3-5p, hsa-miR-29c-3p, hsa-miR-7159-5p, hsa-miR-3119, hsa-miR-4729, hsa-miR-486-3p,
hsa-miR-422a, hsa-miR-1233-5p, hsa-miR-4779, hsa-miR-27b-3p, hsa-miR-6810-5p, hsa-miR-3187-3p, hsa-miR-135a-5p, hsa-miR-1296-3p, hsa-miR-8065, hsa-miR-30e-5p, hsa-miR-4738-3p, hsa-miR-548ba, hsa-miR-7154-3p, hsa-miR-8057, hsa-miR-548i, hsa-miR-4713-5p, hsa-miR-548ak, hsa-miR-144-3p, hsa-miR-4659b-3p, hsa-miR-4306, hsa-miR-4727-3p, hsa-miR-1304-5p, hsa-miR-6509-3p, hsa-miR-4488, hsa-miR-548a-5p,
hsa-miR-4675, hsa-miR-4524b-5p, hsa-miR-6516-5p, hsa-miR-579-3p, hsa-miR-4999-3p, hsa-miR-598-3p, hsa-miR-5584-3p, hsa-miR-1266-5p, hsa-miR-6887-3p, hsa-miR-1468-3p, hsa-miR-559, hsa-miR-625-5p, hsa-miR-4715-3p, hsa-miR-548p, hsa-miR-30e-3p, hsa-miR-5696, hsa-miR-4505, hsa-miR-137-3p, hsa-miR-6776-3p, hsa-miR-211-3p, hsa-miR-3910, hsa-miR-2116-3p, hsa-miR-5695, hsa-miR-485-5p, hsa-miR-2467-3p,
hsa-miR-548c-5p, hsa-miR-3617-5p, hsa-miR-1269b, hsa-miR-5682, hsa-miR-4465, hsa-miR-378h, hsa-miR-3672, hsa-miR-3167, hsa-miR-340-5p, hsa-miR-301a-3p, hsa-miR-4538, hsa-miR-6841-5p, hsa-miR-6769b-3p, hsa-miR-3666, hsa-miR-4304, hsa-miR-6778-5p, hsa-miR-4731-5p, hsa-miR-6499-3p, hsa-miR-6508-3p, hsa-miR-4510, hsa-miR-548n, hsa-miR-7705, hsa-miR-4742-3p, hsa-miR-548f-3p, hsa-miR-196a-5p,
hsa-miR-4650-5p, hsa-miR-4428, hsa-miR-6862-5p, hsa-miR-1229-5p, hsa-miR-1915-5p, hsa-miR-199a-5p, hsa-miR-1227-3p, hsa-miR-125a-3p, hsa-miR-6124, hsa-miR-4670-3p, hsa-miR-519c-5p, hsa-miR-211-5p, hsa-miR-513c-5p, hsa-miR-378b, hsa-miR-4512, hsa-miR-331-5p, hsa-miR-4680-3p, hsa-miR-6827-3p, hsa-miR-142-5p, hsa-miR-6887-5p, hsa-miR-378d, hsa-miR-29a-3p, hsa-miR-627-3p, hsa-miR-6817-3p, hsa-miR-608,
hsa-miR-192-5p, hsa-miR-382-3p, hsa-miR-4280, hsa-miR-4287, hsa-miR-34c-5p, hsa-let-7c-3p, hsa-miR-1207-5p, hsa-miR-764, hsa-miR-1261, hsa-miR-301b-3p, hsa-miR-4671-3p, hsa-miR-1285-5p, hsa-miR-4756-5p, hsa-miR-1260b, hsa-miR-8055, hsa-miR-4520-2-3p, hsa-miR-6877-5p, hsa-miR-6871-3p, hsa-miR-374c-5p, hsa-miR-301a-5p, hsa-miR-4753-5p, hsa-miR-5582-5p, hsa-miR-6129, hsa-miR-7107-5p, hsa-miR-106a-3p,
hsa-miR-7110-3p, hsa-miR-5584-5p, hsa-miR-514b-5p, hsa-miR-519d-5p, hsa-miR-4667-5p, hsa-miR-4777-5p, hsa-miR-32-5p, hsa-miR-335-5p, hsa-miR-548g-3p, hsa-miR-3929, hsa-miR-940, hsa-miR-664b-3p, hsa-miR-596, hsa-miR-4496, hsa-miR-548l, hsa-miR-4784, hsa-miR-8067, hsa-miR-4262, hsa-miR-4709-3p, hsa-miR-3185, hsa-miR-326, hsa-miR-196b-3p, hsa-miR-4773, hsa-miR-3680-3p, hsa-miR-145-5p,
hsa-miR-4498, hsa-miR-665, hsa-miR-4418, hsa-miR-215-5p, hsa-miR-6833-3p, hsa-miR-6743-5p, hsa-miR-548ae-5p, hsa-miR-3978, hsa-miR-4700-3p, hsa-miR-7856-5p, hsa-miR-103a-3p, hsa-miR-148a-5p, hsa-miR-3915, hsa-miR-2116-5p, hsa-miR-3664-5p, hsa-miR-3622b-5p, hsa-miR-107, hsa-miR-4766-3p, hsa-miR-518e-5p, hsa-miR-6130, hsa-miR-532-3p, hsa-miR-6844, hsa-miR-6747-3p, hsa-miR-18a-3p, hsa-let-7c-5p,
hsa-miR-6895-3p, hsa-miR-4436b-5p, hsa-miR-548g-5p, hsa-miR-26a-2-3p, hsa-miR-218-2-3p, hsa-miR-92b-3p, hsa-miR-4529-5p, hsa-miR-892a, hsa-miR-6845-3p, hsa-miR-6779-5p, hsa-miR-526b-5p, hsa-miR-504-3p, hsa-miR-6858-5p, hsa-miR-4768-3p, hsa-miR-6740-3p, hsa-miR-633, hsa-miR-3614-5p, hsa-miR-133a-5p, hsa-miR-564, hsa-miR-26b-5p, hsa-miR-5589-5p, hsa-miR-4700-5p, hsa-miR-548av-5p, hsa-miR-1224-3p, hsa-miR-142-3p,
hsa-miR-370-3p, hsa-miR-6829-3p, hsa-miR-589-3p, hsa-miR-6760-3p, hsa-miR-29a-5p, hsa-miR-195-5p, hsa-miR-218-5p, hsa-miR-3064-3p, hsa-miR-133a-3p, hsa-miR-515-5p, hsa-miR-2052, hsa-miR-548bb-3p, hsa-miR-877-5p, hsa-miR-193b-3p, hsa-miR-6769a-3p, hsa-miR-9-5p, hsa-miR-6500-3p, hsa-miR-5003-3p, hsa-miR-3925-5p, hsa-miR-4726-3p, hsa-miR-98-5p, hsa-miR-4736, hsa-miR-548ac, hsa-miR-3150b-3p, hsa-miR-214-3p,
hsa-miR-4694-3p, hsa-miR-6736-3p, hsa-miR-450b-5p, hsa-miR-5587-5p, hsa-miR-369-3p, hsa-miR-1301-3p, hsa-miR-6799-5p, hsa-miR-1245b-3p, hsa-miR-4732-5p, hsa-miR-507, hsa-miR-410-3p, hsa-miR-550b-2-5p, hsa-miR-5187-5p, hsa-miR-4450, hsa-miR-4500, hsa-miR-4668-5p, hsa-miR-4257, hsa-miR-3616-3p, hsa-miR-4760-3p, hsa-miR-4283, hsa-miR-4789-5p, hsa-miR-637, hsa-miR-449a, hsa-miR-1277-5p, hsa-miR-5047,
hsa-miR-6086, hsa-miR-125a-5p, hsa-miR-19a-3p, hsa-miR-4678, hsa-miR-4273, hsa-miR-6762-5p, hsa-miR-4441, hsa-miR-16-5p, hsa-miR-6809-3p, hsa-miR-491-5p, hsa-miR-365b-5p, hsa-miR-125b-5p, hsa-let-7a-2-3p, hsa-miR-122b-3p, hsa-miR-6828-5p, hsa-miR-512-5p, hsa-miR-619-3p, hsa-miR-19b-1-5p, hsa-miR-205-5p, hsa-miR-7112-3p, hsa-miR-320c, hsa-let-7i-5p, hsa-miR-4519, hsa-miR-655-3p, hsa-miR-6855-5p,
hsa-miR-5681b, hsa-miR-5197-3p, hsa-miR-4722-3p, hsa-miR-4684-5p, hsa-miR-504-5p, hsa-miR-367-3p, hsa-miR-199b-5p, hsa-miR-186-3p, hsa-miR-557, hsa-miR-5186, hsa-miR-6869-5p, hsa-miR-876-5p, hsa-miR-6732-5p, hsa-miR-3144-5p, hsa-miR-490-5p, hsa-miR-5582-3p, hsa-miR-548aj-5p, hsa-miR-3941, hsa-miR-5194, hsa-miR-3152-3p, hsa-miR-6728-5p, hsa-miR-6728-3p, hsa-miR-4633-5p, hsa-miR-375-3p, hsa-miR-891b,
hsa-miR-7977, hsa-miR-181c-5p, hsa-miR-1224-5p, hsa-miR-6513-3p, hsa-miR-6873-5p, hsa-miR-4696, hsa-miR-4798-3p, hsa-miR-650, hsa-miR-6739-3p, hsa-let-7b-5p, hsa-miR-4282, hsa-miR-762, hsa-miR-153-5p, hsa-miR-19b-2-5p, hsa-miR-6748-5p, hsa-miR-548ar-3p, hsa-miR-3692-3p, hsa-miR-30a-5p, hsa-miR-5585-3p, hsa-miR-493-3p, hsa-miR-510-5p, hsa-miR-653-5p, hsa-miR-7-5p, hsa-miR-4279, hsa-miR-520c-5p,
hsa-miR-548o-3p, hsa-miR-4796-3p, hsa-miR-6818-3p, hsa-miR-3714, hsa-miR-4720-3p, hsa-miR-6845-5p, hsa-miR-3191-3p, hsa-let-7a-5p, hsa-miR-1257, hsa-miR-99a-5p, hsa-miR-203a-3p, hsa-miR-548d-5p, hsa-miR-4639-5p, hsa-miR-33a-3p, hsa-miR-340-3p, hsa-miR-4311, hsa-miR-423-5p, hsa-miR-4644, hsa-miR-93-5p, hsa-miR-624-3p, hsa-miR-6088, hsa-miR-433-5p, hsa-miR-130b-5p, hsa-miR-6864-3p, hsa-miR-1208,
hsa-miR-6511a-5p, hsa-miR-758-5p, hsa-miR-548aq-5p, hsa-miR-590-3p, hsa-miR-4517, hsa-miR-548z, hsa-miR-4649-5p, hsa-miR-4725-5p, hsa-miR-6867-5p, hsa-miR-658, hsa-miR-7157-5p, hsa-miR-6508-5p, hsa-miR-412-3p, hsa-miR-4537, hsa-miR-4688, hsa-miR-3132, hsa-miR-4802-3p, hsa-miR-508-3p, hsa-miR-21-3p, hsa-miR-1-3p, hsa-miR-484, hsa-miR-1237-5p, hsa-miR-4478, hsa-miR-4477b, hsa-miR-4782-3p,
hsa-miR-4740-5p, hsa-miR-30d-5p, hsa-miR-502-5p, hsa-miR-607, hsa-miR-4284, hsa-miR-25-5p, hsa-miR-378f, hsa-miR-4721, hsa-miR-320a-3p, hsa-miR-5004-5p, hsa-miR-4652-3p, hsa-miR-4427, hsa-miR-5590-3p, hsa-miR-4770, hsa-miR-4677-5p, hsa-miR-671-5p, hsa-miR-146b-5p, hsa-miR-5787, hsa-miR-3690, hsa-miR-5680, hsa-miR-1972, hsa-miR-630, hsa-miR-4440, hsa-miR-7160-5p, hsa-miR-4772-3p,
hsa-miR-541-3p, hsa-miR-181b-5p, hsa-miR-6758-5p, hsa-miR-150-5p, hsa-miR-548c-3p, hsa-miR-6848-5p, hsa-miR-4732-3p, hsa-miR-548j-5p, hsa-miR-6824-3p, hsa-miR-4524a-5p, hsa-miR-4495, hsa-miR-651-3p, hsa-miR-1324, hsa-miR-153-3p, hsa-miR-2053, hsa-miR-603, hsa-miR-6800-3p, hsa-miR-4260, hsa-miR-4453, hsa-miR-4514, hsa-miR-3615, hsa-miR-585-5p, hsa-miR-129-5p, hsa-miR-3679-3p, hsa-miR-6893-5p,
hsa-miR-494-3p, hsa-miR-1273h-5p, hsa-miR-6760-5p, hsa-miR-6722-3p, hsa-miR-1281, hsa-miR-345-3p, hsa-miR-1827, hsa-miR-30b-5p, hsa-miR-4430, hsa-miR-7156-3p, hsa-miR-505-5p, hsa-miR-143-3p, hsa-miR-548az-3p, hsa-miR-4733-3p, hsa-miR-335-3p, hsa-miR-3194-3p, hsa-miR-6509-5p, hsa-miR-5571-5p, hsa-miR-296-3p, hsa-miR-4489, hsa-miR-190a-3p, hsa-miR-6502-3p, hsa-miR-548ad-5p, hsa-miR-518f-5p, hsa-miR-942-5p,
hsa-miR-6733-3p, hsa-miR-3612, hsa-miR-30a-3p, hsa-miR-490-3p, hsa-miR-4515, hsa-miR-4726-5p, hsa-miR-4492, hsa-miR-4747-5p, hsa-miR-4662a-3p, hsa-miR-654-5p, hsa-miR-6816-3p, hsa-miR-1227-5p, hsa-miR-4776-3p, hsa-miR-6875-3p, hsa-miR-1253, hsa-miR-337-3p, hsa-miR-5007-3p, hsa-miR-4763-3p, hsa-miR-6077, hsa-miR-3680-5p, hsa-miR-548aw, hsa-miR-548ar-5p, hsa-miR-6872-5p, hsa-miR-1915-3p, hsa-miR-33a-5p,
hsa-miR-3191-5p, hsa-miR-548as-3p, hsa-miR-202-5p, hsa-miR-1279, hsa-miR-216b-3p, hsa-miR-4253, hsa-miR-7150, hsa-miR-624-5p, hsa-miR-4693-5p, hsa-miR-3674, hsa-miR-6754-3p, hsa-miR-106a-5p, hsa-miR-526a-5p, hsa-miR-224-5p, hsa-miR-302c-5p, hsa-miR-425-5p, hsa-miR-185-3p, hsa-miR-1250-3p, hsa-miR-128-2-5p, hsa-miR-92a-1-5p, hsa-miR-4768-5p, hsa-miR-362-3p, hsa-miR-4323, hsa-miR-29b-3p, hsa-miR-3679-5p,
hsa-let-7d-5p, hsa-miR-4783-5p, hsa-miR-6836-3p, hsa-miR-548am-3p, hsa-miR-302d-5p, hsa-miR-26a-1-3p, hsa-miR-27a-3p, hsa-miR-26a-5p, hsa-miR-382-5p, hsa-miR-505-3p, hsa-miR-7161-5p, hsa-miR-3678-3p, hsa-miR-6797-5p, hsa-miR-6511b-3p, hsa-miR-3943, hsa-miR-21-5p, hsa-miR-4305, hsa-miR-664a-3p, hsa-miR-185-5p, hsa-miR-6881-3p, hsa-miR-483-3p, hsa-miR-4728-5p, hsa-miR-3907, hsa-miR-4689, hsa-miR-493-5p,
hsa-miR-330-5p, hsa-miR-6765-5p, hsa-miR-7155-5p, hsa-miR-146a-3p, hsa-miR-101-3p, hsa-miR-6837-3p, hsa-miR-545-3p, hsa-miR-6808-5p, hsa-miR-6729-5p, hsa-miR-591, hsa-miR-593-3p, hsa-miR-4711-3p, hsa-miR-548ai, hsa-miR-4310, hsa-miR-2276-3p, hsa-miR-4687-3p, hsa-miR-522-5p, hsa-miR-4789-3p, hsa-miR-6780a-3p, hsa-miR-146a-5p, hsa-miR-4433a-3p, hsa-miR-4723-3p, hsa-miR-6754-5p, hsa-miR-3689c, hsa-miR-1260a,
hsa-miR-6830-3p, hsa-miR-454-3p, hsa-miR-221-3p, hsa-miR-1305, hsa-miR-6504-3p, hsa-miR-3529-3p, hsa-miR-570-5p, hsa-miR-651-5p, hsa-miR-3183, hsa-miR-4659a-3p, hsa-miR-3143, hsa-miR-4261, hsa-miR-7110-5p, hsa-miR-873-3p, hsa-miR-196b-5p, hsa-miR-6840-3p, hsa-miR-365a-5p, hsa-miR-6787-3p, hsa-miR-548h-5p, hsa-miR-7703, hsa-miR-548ab, hsa-miR-378c, hsa-miR-648, hsa-miR-4653-5p, hsa-miR-204-5p,
hsa-miR-181a-5p, hsa-miR-5698, hsa-miR-6745, hsa-miR-6873-3p, hsa-miR-197-5p, hsa-miR-1976, hsa-miR-653-3p, hsa-miR-4695-3p, hsa-miR-577, hsa-miR-6127, hsa-miR-200a-3p, hsa-miR-4693-3p, hsa-miR-3135b, hsa-miR-1244, hsa-miR-1252-3p, hsa-miR-3692-5p, hsa-miR-377-5p, hsa-miR-22-3p, hsa-miR-3613-3p, hsa-miR-363-3p, hsa-miR-3646, hsa-miR-6857-5p, hsa-miR-17-3p, hsa-miR-6853-3p, hsa-miR-548ag,
hsa-let-7f-5p, hsa-miR-6841-3p, hsa-miR-138-5p, hsa-miR-497-5p, hsa-miR-95-5p, hsa-miR-548w, hsa-miR-3649, hsa-miR-4741, hsa-miR-224-3p, hsa-miR-5697, hsa-miR-101-5p, hsa-miR-519e-5p, hsa-miR-5589-3p, hsa-miR-548av-3p, hsa-miR-155-5p, hsa-miR-4652-5p, hsa-miR-510-3p, hsa-miR-1185-5p, hsa-miR-518c-5p, hsa-miR-103a-2-5p, hsa-miR-10a-3p, hsa-miR-3936, hsa-miR-6734-5p, hsa-miR-1293, hsa-miR-5690,
hsa-miR-532-5p, hsa-miR-584-5p, hsa-miR-4439, hsa-miR-96-3p, hsa-miR-217-5p, hsa-miR-429, hsa-miR-8089, hsa-miR-216a-5p, hsa-miR-4692, hsa-miR-1276, hsa-miR-6832-3p, hsa-miR-4778-5p, hsa-let-7g-5p, hsa-miR-3184-5p, hsa-miR-634, hsa-miR-580-3p, hsa-miR-613, hsa-miR-4804-3p, hsa-miR-760, hsa-miR-6878-5p, hsa-miR-6847-5p, hsa-miR-200b-5p, hsa-let-7e-5p, hsa-miR-548f-5p, hsa-miR-128-1-5p,
hsa-miR-6750-5p, hsa-miR-4711-5p, hsa-miR-193b-5p, hsa-miR-3937, hsa-miR-583, hsa-miR-495-3p, hsa-miR-181d-5p, hsa-miR-4271, hsa-miR-33b-3p, hsa-miR-202-3p, hsa-miR-6769a-5p, hsa-miR-4313, hsa-miR-4797-5p, hsa-miR-3136-5p, hsa-miR-495-5p, hsa-miR-122-5p, hsa-miR-3163, hsa-miR-6134, hsa-miR-5187-3p, hsa-miR-670-5p, hsa-miR-586, hsa-miR-1206, hsa-miR-3133, hsa-miR-595, hsa-miR-6846-5p,
hsa-miR-34b-3p, hsa-miR-3142, hsa-miR-8081, hsa-miR-4485-5p, hsa-miR-5590-5p, hsa-miR-30d-3p, hsa-miR-3605-5p, hsa-miR-6791-3p, hsa-miR-4722-5p, hsa-miR-154-5p, hsa-miR-3652, hsa-miR-889-3p, hsa-miR-6881-5p, hsa-miR-3123, hsa-miR-7844-5p, hsa-miR-4270, hsa-miR-5700, hsa-miR-23b-3p, hsa-miR-4483, hsa-miR-548x-5p, hsa-miR-592, hsa-miR-93-3p, hsa-miR-186-5p, hsa-miR-3115, hsa-miR-3662,
hsa-miR-34a-5p, hsa-miR-4656, hsa-miR-26b-3p, hsa-miR-92a-2-5p, hsa-miR-6768-3p, hsa-miR-5011-5p, hsa-miR-506-3p, hsa-miR-8087, hsa-miR-1193, hsa-miR-1304-3p, hsa-miR-378i, hsa-miR-518d-5p, hsa-miR-641, hsa-miR-5691, hsa-miR-6882-5p, hsa-miR-3659, hsa-miR-8052, hsa-miR-6756-5p, hsa-miR-4518, hsa-miR-506-5p, hsa-miR-7106-5p, hsa-miR-3199, hsa-miR-4640-5p, hsa-miR-548a-3p, hsa-miR-92a-3p,
hsa-miR-124-3p, hsa-miR-130b-3p, hsa-miR-548h-3p, hsa-miR-3675-5p, hsa-miR-301b-5p, hsa-miR-149-3p, hsa-miR-8485, hsa-miR-6764-3p, hsa-miR-200b-3p, hsa-miR-548b-5p, hsa-miR-548y, hsa-miR-342-3p, hsa-miR-4319, hsa-miR-130a-3p, hsa-miR-5683, hsa-miR-1246, hsa-miR-708-5p, hsa-miR-7111-3p, hsa-miR-483-5p, hsa-miR-194-5p, hsa-miR-5583-3p, hsa-miR-6721-5p, hsa-miR-520g-5p, hsa-miR-4456, hsa-miR-6771-3p,
hsa-miR-548o-5p, hsa-miR-6866-3p, hsa-miR-519a-5p, hsa-miR-2278, hsa-miR-219a-5p, hsa-miR-4458, hsa-miR-1297, hsa-miR-451b, hsa-miR-2054, hsa-miR-1909-3p, hsa-miR-1269a, hsa-miR-6764-5p, hsa-miR-455-5p, hsa-miR-877-3p, hsa-miR-1914-3p, hsa-miR-503-5p, hsa-miR-548ah-3p, hsa-miR-421, hsa-miR-3689b-3p, hsa-miR-424-5p, hsa-miR-6783-5p, hsa-miR-6515-5p, hsa-miR-3182, hsa-miR-548as-5p, hsa-miR-5196-5p,
hsa-miR-378e, hsa-miR-1911-5p, hsa-miR-3934-5p, hsa-miR-943, hsa-miR-548k, hsa-miR-6079, hsa-miR-3665, hsa-miR-1288-3p, hsa-miR-570-3p, hsa-miR-539-5p, hsa-miR-3148, hsa-miR-6738-5p, hsa-miR-4699-3p, hsa-miR-4651, hsa-miR-511-3p, hsa-miR-935, hsa-miR-6792-5p, hsa-miR-3689a-3p, hsa-miR-597-5p, hsa-miR-7162-3p, hsa-miR-5192, hsa-miR-338-3p, hsa-miR-548bb-5p, hsa-miR-4695-5p, hsa-miR-6884-5p,
hsa-miR-33b-5p, hsa-miR-522-3p, hsa-miR-16-1-3p, hsa-miR-31-5p, hsa-miR-6890-3p, hsa-miR-548at-5p, hsa-miR-6832-5p, hsa-miR-5002-5p, hsa-miR-4725-3p, hsa-miR-4499, hsa-miR-19a-5p, hsa-miR-4325, hsa-miR-133b, hsa-miR-4295, hsa-miR-8066, hsa-miR-3664-3p, hsa-miR-548u, hsa-miR-363-5p, hsa-miR-6795-5p, hsa-miR-629-3p, hsa-miR-4685-3p, hsa-miR-22-5p, hsa-miR-6133, hsa-miR-543, hsa-miR-6822-5p,
hsa-miR-30b-3p, hsa-miR-192-3p, hsa-miR-6805-3p, hsa-miR-5193, hsa-miR-523-5p, hsa-miR-222-5p, hsa-miR-548au-5p, hsa-miR-4272, hsa-miR-5001-5p, hsa-miR-548d-3p, hsa-miR-6883-5p, hsa-miR-15a-5p, hsa-miR-3921, hsa-miR-4318, hsa-miR-1234-3p, hsa-miR-6766-5p, hsa-let-7g-3p, hsa-miR-6894-5p, hsa-miR-31-3p, hsa-miR-892c-5p, hsa-miR-509-5p, hsa-miR-492
